# amphid neuron dye filling defect

Organism: Caenorhabditis elegans
Source: WormBase phenotype annotations

Animals exhibit defects in dye-filling of the neuronal cells of the amphid sensilla. In C. elegans, these neurons are commonly assayed by dye-filling with FITC, DiI or DiO.

Genes whose perturbation gives this phenotype (11):
- pros-1 (Homeobox protein prospero homolog 1): (allele) WBPaper00028924
- R31.2 (ANK_REP_REGION domain-containing protein;Ubiquitin-like domain-containing protein): (RNAi) WBPaper00029323
- cam-1 (Tyrosine-protein kinase receptor cam-1): (allele) WBPaper00061480
- oxy-5 (uncharacterized protein): (allele) WBPaper00040278
- daf-19 (RFX-like transcription factor daf-19): (allele) WBPaper00001923
- cbp-1 (Protein cbp-1): (RNAi) WBPaper00035483
- osm-6 (Intraflagellar transport protein 52 C-terminal domain-containing protein): (RNAi) WBPaper00029323
- che-12 (Crescerin-like protein che-12): (allele) WBPaper00048578; (allele) WBPaper00049337; (allele) WBPaper00060234
- hsf-1 (Heat shock transcription factor hsf-1): (RNAi) WBPaper00006111
- osta-1 (Organic solute transporter alpha-like protein 1): (allele) WBPaper00042256
- ccpp-1 (Cytosolic carboxypeptidase 1): (allele) WBPaper00040278

Identifier: WBPhenotype:0002212
Parent terms: is a amphid neuron morphology variant; is a dye filling defect
